Organism: Homo sapiens
Source: DisGeNET, all sources
Class: Pathologic Function

Score 0.3 or more (127):
CRP, TNF, IL1B, IL6, PTGS2, MIF, TLR2, ICAM1, IL10, CCL2, BDNF, IL1RN, PPARG, TRPV1, BDKRB2, FGF2, NGF, TAC1, PTGES, CALCA, PTGER4, CXCL8, TGFB1, LEP, IFNG,
ADIPOQ, HMOX1, IL17A, TLR4, F2RL1, HMGB1, MMP9, MPO, SOD1, VEGFA, PARP1, AGER, AHR, APOA1, BDKRB1, LTB4R, CSF2, F2R, CXCR3, IL13, IDO1, LCN2, LTF, MMP2, NOS2,
TNFRSF11B, PLAUR, PPARA, TIMP1, UCN, SCGB1A1, TNFSF15, PROCR, TLR9, TSLP, NLRP3, ASIC2, ASIC1, AGT, AKT1, ANGPT1, STS, ATP7B, CASP1, CCK, CD3E, CHRNA4, CHRNB2, COL2A1, CRHR2,
EDN1, EFNB1, EGR1, EIF4EBP1, EPO, GALNS, GATA3, CXCL2, IL1A, IRF7, JAK2, MVK, MYD88, NPPB, OXT, ABCB4, PTPN1, RORC, CCL3, CCL4, CCL11, SLC22A5, STAT3, SULT2B1, TF,
TFRC, TGFA, TNFAIP3, TP73, TSC2, ZFP36, KYNU, TRPA1, ASIC3, PLAA, WDR1, NR1H4, SH2B3, MASP2, DUSP10, TREX1, IL17RA, TBX21, GAL, CLN6, SELENOS, UCN3, IFNL3, MIR21, MIR217,
MIR22, MIR34A

Score 0.1 to 0.3 (48):
ANXA1, CXCL1, IL15, CCL5, TLR6, APOA4, KLK1, ABCB1, F11R, A2M, SERPINA3, ADORA1, AIF1, ALOX5, ALOX5AP, SERPINC1, CAMK2A, CDK5, CCR5, CX3CR1, CYP1A1, EGFR, F3, ACSL3, ACSL4,
FGG, MTOR, HP, CXCR2, KCNK2, MUC2, NPY5R, NTRK2, OPRM1, PCSK1, PCSK2, PIK3CG, PLA2G4A, S100A8, SDC1, SPINK1, TACR1, TACR3, TFAM, NPFF, PDE5A, PDPN, ACSL6

Score below 0.1, mostly text-mined (292):
CCL20, ELANE, IL18, NFKB1, PROC, PRTN3, CX3CL1, THBS1, IL23A, ADM, C5, CD40, CCR6, CNR2, HSPA4, CXCL10, MMP3, NOS3, SERPINE1, PLAU, RELA, SPP1, NOD1, RETN, NOD2,
IL33, APP, CEACAM1, BMP4, C1QBP, CD40LG, CD44, CFTR, CRYAB, MAPK14, CST3, DEFB4A, FGF1, HGF, KNG1, MBL2, NR3C2, MT2A, NFE2L2, NTF3, PGF, POMC, S100A9, S100B, SAA1,
CCL21, SELP, SELPLG, SLC15A1, TNFAIP6, TNFRSF1A, TP53, TPSAB1, VEGFC, VWF, TNFSF14, TNFSF10, TNFSF18, TNFSF13B, FOXP3, GHRL, HAMP, IL25, EOLA1, NAT1, ACP5, ADA, ADAR, ADCYAP1, ADRB3,
AGTR1, AHSG, ALPL, BIN1, ANG, ANGPT2, APCS, BIRC5, AQP8, APOD, FAS, FASLG, AQP3, AQP4, AQP7, TNFRSF17, BPI, BSG, BST1, SERPING1, C3, C3AR1, C4A, C4B, C5AR1,
CACNA1C, CAMP, CAT, CD28, CD38, CD47, CD48, CD68, CDH1, CDKN1A, CHI3L1, CLU, CCR7, CCR8, ACKR2, CNR1, CNTF, CPB2, CRH, CSF1, CTNNB1, CTSB, CTSG, CYP2C19, CYP19A1,
DDT, DEFA1, DEFA3, DMBT1, DSG2, EGF, ELF3, F2, F7, F11, FCAR, FCGR1A, FCGR2A, FCGR3A, FGF7, FKBP4, FLT1, FLT3LG, FN1, FPR2, GAST, ACKR1, GCH1, GH1, GRN,
NR3C1, GTF2A1, GZMA, NRG1, HIF1A, HRH1, HSP90AA1, HSPD1, IGF1, IL1RAP, IL4R, IL12A, IL12B, TNFRSF9, IRF1, ITGA1, ITGAL, ITIH2, KCNK3, LIF, LIMK1, SMAD3, SMAD7, MAZ, MEFV,
CD99, MME, MMP1, MMP10, CD200, MUC1, NCAM1, NPPC, NTF4, PDGFA, PDGFB, PDGFRB, PECAM1, SERPINF1, PF4, PGR, PHB1, SERPINA1, PIGF, PLAT, PLCB3, PLP1, PON1, PRKAA1, PRKCD,
PRSS3, PTEN, PTN, PTX3, RET, S100A7, S100A12, SERPINB3, SERPINB4, CCL1, CCL13, CCL18, CCL19, CXCL6, CXCL11, CXCL12, SELE, SFTPD, SPRR1B, STC1, TGM2, THBD, TIMP4, TLR3, TMSB4X,
TYROBP, VCAM1, VEGFB, VIP, VTN, YWHAG, YWHAH, DAP3, TFPI2, MADCAM1, PLA2G6, SOCS1, TNFSF13, TNFSF12, TNFRSF18, APLN, SOCS3, SLC28A2, IL32, CD83, CD163, CYP7B1, NTN1, CXCL14, NAMPT,
CCL26, KLF2, TXNIP, LILRB1, LIAS, PTGDR2, NCOA6, SIRT1, TNFRSF13B, PRDX5, EHF, IL36A, PADI1, IL20, IL22, ADIPOR1, TLR7, KCNK9, TNFRSF12A, ADA2, TREM1, DLL4, APOM, SCUBE2, CXCL16,
SLC28A3, RASL11B, ADIPOR2, TREML2, SCUBE1, SETD7, LACRT, TNFRSF13C, APOA5, CD200R1, CLEC12A, IL27, PYDC1, PLA2G4D, NLRP10, ENPP7, CARD17P

Disease: Inflammation
UMLS: C0021368
